Hyperpyrexia
Homo sapiens, Human Phenotype Ontology gene annotations

An extreme elevation of core body temperature above normal defined as a rectal temperature of 41.1 degrees Celsius (106 degrees Fahrenheit).

Identifier: HP:0033031
Parent terms: is a Fever

Genes with this phenotype in their diseases (3):
- PSAP (prosaposin): Infantile Krabbe disease (ORPHA:206436, very frequent)
- GALC (galactosylceramidase): Infantile Krabbe disease (ORPHA:206436, very frequent)
- DST (dystonin): hereditary sensory and autonomic neuropathy type 6 (OMIM:614653, 1/3)
